Organism: Saccharomyces cerevisiae
Source: YeastEnrichr library GO Biological Process 2018
Set type: genes annotated to a Gene Ontology biological process

Genes (16):
YOR062C, YKR075C, REG1, ELM1, MTL1, RIM15, MIG1, YAK1, SSB1, MSN2, SIP5, BCY1, MSN4, SIP2, ENA1, SSB2

Gene set: cellular response to glucose starvation (GO:0042149)
